Compound: remoxipride
Species: Rattus norvegicus
Database: DrugCentral

Targets (5):
- Drd1 (dopamine receptor D1): pIC50 5.8; gpcr
- Drd2 (dopamine receptor D2): pIC50 5.85; gpcr
- Drd3 (dopamine receptor D3): pIC50 5.8; gpcr
- Drd4 (dopamine receptor D4): pIC50 5.8; gpcr
- Drd5 (dopamine receptor D5): pIC50 5.8; gpcr
